Organism: Homo sapiens
Source: Harmonizome dataset DisGeNET Gene-Phenotype Associations
Set type: phenotype
Association: gene-phenotype associations curated from genetic association studies
Measurement: genetic association by data aggregation from genome-wide association and other genetic association studies

Genes (66):
SCNN1G, HLA-DPB1, BTNL2, DNASE1L3, SCNN1B, C4A, MLX, FAS, PRTN3, ELN, LOX, STAT4, COL3A1, TGFBR2, CFTR, SERPINA1, ARPP21, GDF2, ACVRL1, FBN1, SCNN1A, BET1, HLA-B, BMS1, IL17RA,
TGFB3, ENG, SMAD4, IL17F, MYLK, IL12A, YAP1, IL17RC, HLA-DRB1, KCNT1, IL12B, CCR1, ACACA, KLRC4, PTPN22, CLEC7A, TSC1, TSC2, MEFV, PRKG1, CTLA4, HLA-DPA1, ACTA2, F3, FOXE3,
TNF, UBAC2, MAT2A, MMP9, MFAP5, ERAP1, IL4, SMAD3, IL23R, TGFBR1, TLR4, TRAF3IP2, MYH11, BMPR2, TGFB2, IL10

Gene set: Hemoptysis
Coughing up (expectoration) of blood or blood-streaked sputum from the larynx, trachea, bronchi, or lungs. (Human Phenotype Ontology, HP_0002105)
Link: https://www.disgenet.org/browser/0/1/0/C0019079
